GO term: glutamate-tRNA ligase activity
Species: Escherichia coli K-12
Database: Gene Ontology annotations
Description: Catalysis of the reaction: ATP + L-glutamate + tRNA(Glu) = AMP + diphosphate + L-glutamyl-tRNA(Glu).
Identifier: GO:0004818
Synonyms: glutamyl-tRNA synthetase activity
Parent terms: is a aminoacyl-tRNA ligase activity
Aspect: molecular function
Evidence codes: EXP inferred from experiment; IBA biological aspect of ancestor; IDA direct assay; IEA electronic annotation

Genes annotated directly (2):
- gltX (glutamate--tRNA ligase): enables, IDA PMID:786370; EXP PMID:8218204; IEA; IBA
- gluQ (glutamyl-Q tRNA(Asp) synthetase): enables, IBA
